Organism: Homo sapiens
Source: Harmonizome dataset GO Biological Process Annotations 2025
Set type: biological process
Association: gene-biological process associations from curated gene annotations
Measurement: association by literature curation

Genes (15):
ABHD1 ABHD2 ABHD3 ACAD9 ACADM ACOT7 CES1 CRAT CROT CYP4A11 CYP4A22 CYP4Z1 GLYATL2 OLAH OXSM

Set: medium-chain fatty acid metabolic process
The chemical reactions and pathways involving medium-chain fatty acids, any fatty acid with a chain length of between C6 and C12. (Gene Ontology, GO_0051791)
Link: http://amigo.geneontology.org/amigo/term/GO:0051791
